Organism: Mus musculus
Source: Mouse Genome Informatics, Mammalian Phenotype annotations of single-gene genotypes

Genes whose perturbation gives this phenotype (12):
- Shank3 (SH3 and multiple ankyrin repeat domains 3): Shank3<tm1Yhj>/Shank3<tm1Yhj> PMID:21558424; Shank3<tm1Cmpl>/Shank3<tm1Cmpl> PMID:26134648
- Grm4 (glutamate receptor, metabotropic 4): Grm4<tm1Hpn>/Grm4<tm1Hpn> PMID:8815915
- Cybb (cytochrome b-245, beta polypeptide): Cybb<tm1Din>/Cybb<tm1Din> PMID:16847341
- Syngr1 (synaptogyrin 1): Syngr1<tm1Sud>/Syngr1<tm1Sud> PMID:10595519
- Mapk9 (mitogen-activated protein kinase 9): Mapk9<tm1Mka>/Mapk9<tm1Mka> PMID:15816869
- Syn2 (synapsin II): Syn2<tm1Sud>/Syn2<tm1Sud> PMID:7777057
- Atxn7 (ataxin 7): Atxn7<tm1Hzo>/Atxn7<+> PMID:12575948
- Usp14 (ubiquitin specific peptidase 14): Usp14<ax-J>/Usp14<ax-J> PMID:12368914
- Sct (secretin): Sct<tm1Inis>/Sct<tm1Inis> PMID:18534766
- Grik3 (glutamate receptor, ionotropic, kainate 3): Grik3<tm1Cmul>/Grik3<tm1Cmul> PMID:17620617
- Cm (coloboma deletion region): Cm/+ PMID:9132997
- Cnga2 (cyclic nucleotide gated channel alpha 2): Cnga2<tm1Gvr>/Cnga2<tm1Gvr> PMID:9636130; Cnga2<tm1Gvr>/Y PMID:9636130

Phenotype: decreased post-tetanic potentiation
reduction in the size or duration of potentials that persist after tetanic stimulation of central synapses
Identifier: MP:0002922
Synonyms: decreased PTP; reduced post-tetanic potential
Parent terms: is a abnormal post-tetanic potentiation
